# NFATC2 (nuclear factor of activated T cells 2)

Organism: Homo sapiens
Source: ChEA3 tissue library, liver
Content: genes co-expressed with the factor in samples of this tissue

Co-expressed genes (300):
DOCK2, CELF2, DOCK10, MAP4K1, RCSD1, CD6, ARHGAP25, FLI1, GIMAP4, HCLS1, SLA, SNX20, NCKAP1L, TBC1D10C, RAC2, LCP2, IKZF1, ARHGAP15, ARHGEF6, PIK3CG, CYTIP, TRAF3IP3, PTPN6, KLRG1, LIMD2,
GPR174, GIMAP7, DOCK8, ABI3, SEPTIN1, PRKCB, TRAT1, INPP5D, CD53, IRF1, ITK, TRGC1, CD300A, THEMIS2, HCST, APOBEC3G, PATL2, ARHGEF3, HOPX, ST8SIA4, ARHGAP30, PDE6G, TMC8, CLEC2B, IL10RA,
STK10, ARHGDIB, IL2RG, GBP5, CORO1A, BIN2, TNFRSF4, CALHM2, CTSW, GZMH, FCRL6, RAP1B, NKG7, GIMAP5, IL16, LCP1, PTPRCAP, TKTL1, STK17B, RP11-217O12.1, CD2, TRGC2, TAF1L, S1PR4, PTPN7,
ITGAL, LSP1, CST7, HAVCR2, RP11-157G21.2, CLEC2D, CENPCP1, CD244, FCRL3, PTPRC, PRKCQ, IL12RB2, HLA-E, GNG2, GAB3, MYO1G, PLAC8, VAV3, JAK3, ATP8B4, LYN, PTPN22, ITGB2, ITPRIPL1, IL12RB1,
RP13-93L13.2, SLAMF7, CYRIA, PLEK, DOK2, GMFG, IL18RAP, MAP3K8, LY9, S100B, CCL4L2, SH2D2A, CD247, INPP4A, GZMA, TBX21, NLRC3, MCTP2, RASSF5, CARD8, EMB, SELL, RASGRP1, SYK, RUNX3,
ZEB2, TRAF5, WIPF1, PRKCH, PARVG, THEMIS, MYO1F, SH2D1B, TRGV7, HSH2D, SASH3, PLCL2, PTGDR, RHOH, ARID5A, FCER1G, LCK, S1PR5, PTPN4, ASB2, FGFBP2, LAX1, CX3CR1, ERG, TESPA1,
ITGB7, GZMM, P2RY8, NCR3, KIR2DS5, LAT2, TRBC2, GNPTAB, KRT2, ARL4C, TRBC1, CCND3, MIXL1, TIGIT, ZAP70, PRF1, ABI1, SYNE1, DENND1B, RP11-402J7.2, NCR1, KLRK1, STAT5A, GPR25, CDC42SE2,
TMEM71, STK4, ANKRD44, PDE1B, EVI2A, CCL4, GIMAP2, AC013264.1, RP11-182I10.2, CYTH4, KLRD1, JAKMIP1, RASAL3, GPR141, SEMA4D, DTHD1, TRBJ1-5, KCNQ5, TRDC, PIK3CD, CD37, VAV1, RASGRP2, CTC-432M15.3, KIR2DP1,
NFATC1, MLC1, UCP2, FASLG, KBTBD2, MBP, EVI2B, GLIPR2, GNLY, CTD-2370N5.3, ZBP1, ZNF85, KIR2DL4, TRGV8, DEF6, TET2, CERKL, ZNF430, PSMB8, RP4-742C19.12, SAMHD1, APOBEC3D, KIR2DS1, ANXA2R, SH3KBP1,
ZNF157, FCMR, ZNF184, PPP1R16B, GIMAP1, RP11-705C15.2, CRLF3, RP11-318A15.7, CASP8, TRDJ3, FCGR3A, ZNF136, KLRF1, TTC24, C1orf162, ANKRD36C, GZMB, FGR, LAPTM5, MEI1, CENPC, TRGV10, GIMAP6, LPAR6, CD96,
PSTPIP1, EFHD2, ADA2, PPP1R12A, AGGF1P2, RP11-277P12.6, LRRC70, NXT2, RP11-175P19.2, NDUFAF4P1, CCDC171, FCER2, PSMB10, SAMD3, CCNL2P1, SEPTIN6, PTK2B, PTPRE, RPL35AP31, FHL3, GFI1, RP11-578F21.10, KLRB1, PYHIN1, KLHL6,
PTGER4, APOBEC3C, CARD11, CD52, KIR3DL2, CCR7, ATP8A1, TMSB4X, LPXN, RP11-75L1.2, FGD3, FNBP1, ACAP1, NOD1, ACTR3, PIK3R5, IRAG2, ETS1, CD300C, STAP1, TASL, LY75, GPM6A, CNTRL, OSTF1
